HCK (HCK proto-oncogene, Src family tyrosine kinase)
Homo sapiens, KEA3, mentha library

Content: binding partners from mentha

Interacting proteins (115):
- ABI1 (abl interactor 1)
- ABL1 (ABL proto-oncogene 1, non-receptor tyrosine kinase)
- ABL2 (ABL proto-oncogene 2, non-receptor tyrosine kinase)
- ACTB (actin beta)
- ADAM15 (ADAM metallopeptidase domain 15)
- ADAM22 (ADAM metallopeptidase domain 22)
- AGK (acylglycerol kinase)
- AGR2 (anterior gradient 2, protein disulphide isomerase family member)
- ALOX5 (arachidonate 5-lipoxygenase)
- APP (amyloid beta precursor protein)
- AR (androgen receptor)
- ASAP1 (ArfGAP with SH3 domain, ankyrin repeat and PH domain 1)
- BCAR1 (BCAR1 scaffold protein, Cas family member)
- BCR (BCR activator of RhoGEF and GTPase)
- BPIFA1 (BPI fold containing family A member 1)
- BTK (Bruton tyrosine kinase)
- CBL (Cbl proto-oncogene)
- CCDC88B (coiled-coil and HOOK domain protein 88B)
- CCR3 (C-C motif chemokine receptor 3)
- CD2AP (CD2 associated protein)
- CDC37 (cell division cycle 37, HSP90 cochaperone)
- CHST15 (carbohydrate sulfotransferase 15)
- CREBBP (CREB binding lysine acetyltransferase)
- CRKL (CRK like proto-oncogene, adaptor protein)
- CSF3R (colony stimulating factor 3 receptor)
- CTAG1B (cancer/testis antigen 1B)
- CYB5D2 (cytochrome b5 domain containing 2)
- DNM2 (dynamin 2)
- DOK1 (docking protein 1)
- EGFR (epidermal growth factor receptor)
- ELMO1 (engulfment and cell motility 1)
- ERBB3 (erb-b2 receptor tyrosine kinase 3)
- EVL (Enah/Vasp-like)
- FASLG (Fas ligand)
- FCGR1A (Fc gamma receptor Ia)
- FHL2 (four and a half LIM domains 2)
- FHL5 (four and a half LIM domains 5)
- FLT1 (fms related receptor tyrosine kinase 1)
- FRS3 (fibroblast growth factor receptor substrate 3)
- GAB1 (GRB2 associated binding protein 1)
- GOPC (golgi associated PDZ and coiled-coil motif containing)
- GRB14 (growth factor receptor bound protein 14)
- HNRNPK (heterogeneous nuclear ribonucleoprotein K)
- HSF2BP (heat shock transcription factor 2 binding protein)
- HSP90AA1 (heat shock protein 90 alpha family class A member 1)
- HSP90AB1 (heat shock protein 90 alpha family class B member 1)
- IL6ST (interleukin 6 cytokine family signal transducer)
- INCA1 (inhibitor of CDK, cyclin A1 interacting protein 1)
- INPP5D (inositol polyphosphate-5-phosphatase D)
- KHDRBS1 (KH RNA binding domain containing, signal transduction associated 1)
- KIT (KIT proto-oncogene, receptor tyrosine kinase)
- KPRP (keratinocyte proline rich protein)
- KRT31 (keratin 31)
- KRT34 (keratin 34)
- KRT35 (keratin 35)
- KRT36 (keratin 36)
- KRT40 (keratin 40)
- KRTAP1-1 (keratin associated protein 1-1)
- KRTAP10-7 (keratin associated protein 10-7)
- KRTAP10-8 (keratin associated protein 10-8)
- KRTAP10-9 (keratin associated protein 10-9)
- KRTAP3-1 (keratin associated protein 3-1)
- LCP2 (lymphocyte cytosolic protein 2)
- LETMD1 (LETM1 domain containing 1)
- MAP4K5 (mitogen-activated protein kinase kinase kinase kinase 5)
- MDK (midkine)
- MDM2 (MDM2 proto-oncogene)
- MED28 (mediator complex subunit 28)
- MET (MET proto-oncogene, receptor tyrosine kinase)
- MID2 (midline 2)
- MKRN3 (makorin ring finger protein 3)
- MTUS2 (microtubule associated scaffold protein 2)
- NGEF (neuronal guanine nucleotide exchange factor)
- NOTCH2NLA (notch 2 N-terminal like A)
- NUCLEOLIN (nucleolin multifunctional protein)
- OLIG1 (oligodendrocyte transcription factor 1)
- PAK2 (p21 (RAC1) activated kinase 2)
- PDCD6IP (programmed cell death 6 interacting protein)
- PECAM1 (platelet and endothelial cell adhesion molecule 1)
- PIK3CB (phosphatidylinositol-4,5-bisphosphate 3-kinase catalytic subunit beta)
- PIK3R1 (phosphoinositide-3-kinase regulatory subunit 1)
- PIK3R2 (phosphoinositide-3-kinase regulatory subunit 2)
- PIK3R3 (phosphoinositide-3-kinase regulatory subunit 3)
- PLAUR (plasminogen activator, urokinase receptor)
- PLCG1 (phospholipase C gamma 1)
- PLEKHG4 (pleckstrin homology and RhoGEF domain containing G4)
- PNMA1 (PNMA family member 1)
- PTK2 (protein tyrosine kinase 2)
- RAPGEF1 (Rap guanine nucleotide exchange factor 1)
- RASA1 (RAS p21 protein activator 1)
- RASA3 (RAS p21 protein activator 3)
- RBPMS (RNA binding protein, mRNA processing factor)
- RPL10 (ribosomal protein L10)
- RUFY1 (RUN and FYVE domain containing 1)
- SF3B3 (splicing factor 3b subunit 3)
- SH2B2 (SH2B adaptor protein 2)
- SH3BP1 (SH3 domain binding protein 1)
- SH3KBP1 (SH3 domain containing kinase binding protein 1)
- SKAP2 (src kinase associated phosphoprotein 2)
- SOS1 (SOS Ras/Rac guanine nucleotide exchange factor 1)
- SPRR2A (small proline rich protein 2A)
- SRC (SRC proto-oncogene, non-receptor tyrosine kinase)
- STAT3 (signal transducer and activator of transcription 3)
- TEKT4 (tektin 4)
- TEPSIN (TEPSIN adaptor related protein complex 4 accessory protein)
- TNK2 (tyrosine kinase non receptor 2)
- TOX2 (TOX high mobility group box family member 2)
- TRIM27 (tripartite motif containing 27)
- TRIP6 (thyroid hormone receptor interactor 6)
- TRPV4 (transient receptor potential cation channel subfamily V member 4)
- TSG101 (tumor susceptibility 101)
- UNC119 (unc-119 lipid binding chaperone)
- WAS (WASP actin nucleation promoting factor)
- WIPF1 (WAS/WASL interacting protein family member 1)
- WNT2 (Wnt family member 2)
